Organism: Saccharomyces cerevisiae
Source: YeastEnrichr
Each entry lists genes annotated to a Gene Ontology cellular component.

THO complex part of transcription export complex (GO:0000445): MFT1, THO2, THP2, HPR1, TEX1
mitochondrial inner membrane protein insertion complex (GO:0042721): TIM54, TIM22, TIM9, TIM12, TIM18, SDH3
kinetochore microtubule (GO:0005828): CIN8, TUB3, SLI15, TUB2, TUB1, IPL1
nuclear microtubule (GO:0005880): EMG1, ASE1, KIP3, TUB3, SHE1, TUB2, TUB1
eukaryotic 48S preinitiation complex (GO:0033290): GCD11, TIF11, TIF5, PRT1, SUI2, FUN12
chromatin silencing complex (GO:0005677): SIR3, SIR4, SIR1, SIR2, CDC14, NET1
nuclear heterochromatin (GO:0005720): SIR3, SIR4, YKU70, SIR2, RRM3, RVB2, SPT4, HST4
nuclear telomeric heterochromatin (GO:0005724): SIR3, SIR4, YKU70, SIR2, RRM3, RVB2, SPT4
Cul3-RING ubiquitin ligase complex (GO:0031463): ELC1, ELA1, HRT1, CUL3, RAD7, RAD16
nuclear envelope lumen (GO:0005641): MIG1, SNF1, GAL83, SNF4, POM152
central plaque of spindle pole body (GO:0005823): NBP1, SPC110, SPC42, CMD1, SPC29, BBP1
nucleotide-excision repair factor 3 complex (GO:0000112): SSL1, SSL2, TFB4, TFB2, TFB1, RAD2, RAD3
mitochondrial outer membrane translocase complex (GO:0005742): TOM7, TOM6, TOM22, TOM5, TOM40, TOM20, TOM70
mitochondrial pyruvate dehydrogenase complex (GO:0005967): PTC5, LAT1, LPD1, PDA1, PDB1, PDX1, PKP1
nuclear inner membrane (GO:0005637): SSM4, ASI2, TRL1, ASI3, TRM1, ASI1, STE24, STE14
SBF transcription complex (GO:0033309): MBP1, SRL3, WHI5, SWI6, STB1, SWI4
presequence translocase-associated import motor (GO:0001405): MGE1, PAM18, TIM44, PAM16, PAM17, MDJ2, SSC1
alpha DNA polymerase:primase complex (GO:0005658): POL12, POL1, HCS1, POB3, PRI1, SPT16, PRI2
RNA polymerase I upstream activating factor complex (GO:0000500): RRN5, RRN10, UAF30, RRN9, SPT15
Set3 complex (GO:0034967): SNT1, CPR3, HOS2, CPR1, HOS4, HST1, SET3, SIF2
box C/D snoRNP complex (GO:0031428): NOP58, NOP1, HAS1, SNU13, RRP9, NOP56
vacuolar proton-transporting V-type ATPase, V1 domain (GO:0000221): VMA4, VMA5, VMA7, VMA13, VMA8, VMA10, VMA1, VMA2
telomerase holoenzyme complex (GO:0005697): POP7, POP6, EBS1, POP1, EST1, EST2, EST3, NOP10
actin filament bundle (GO:0032432): ACT1, SAC6, TPM2, TPM1, SWF1, MYO2, ABP140
Cdc73/Paf1 complex (GO:0016593): HPR1, CTR9, LEO1, RTF1, CDC73, CCR4, PAF1
ERMES complex (GO:0032865): GEM1, MMM1, MDM10, MDM34, MDM12
multivesicular body (GO:0005771): DID2, DID4, VTA1, GAP1, VPS24
signal recognition particle, endoplasmic reticulum targeting (GO:0005786): SRP72, SRP54, SRP21, SRP68, SRP14, SEC65
mitochondrial respiratory chain complex II, succinate dehydrogenase complex (ubiquinone) (GO:0005749): SHH4, SDH9, SHH3, SDH4, TIM18, SDH2, SDH3, SDH1
epsilon DNA polymerase complex (GO:0008622): POL2, DLS1, DPB11, DPB2, DPB3, DPB4
cellular bud scar (GO:0005621): CDC12, PIR1, HSP150, GAS1, BUD4, RAX2
phosphatidylinositol 3-kinase complex, class III, type I (GO:0034271): ATG38, VPS30, VPS34, VPS15, ATG14
Rpd3S complex (GO:0032221): CTI6, UME1, RCO1, EAF3, RPD3, SIN3
vacuolar proton-transporting V-type ATPase, V0 domain (GO:0000220): VMA3, VMA16, VMA6, VMA11, VMA9, VPH1, STV1
SPOTS complex (GO:0035339): ORM2, ORM1, LCB2, LCB1, TSC3, SAC1
mating projection base (GO:0001400): CDC10, CDC11, SYP1, GLC7, AFR1, CDC3
septin filament array (GO:0032160): CDC10, CDC11, CDC12, SHS1, SPR3, SPR28, PKC1, CDC3
TRC complex (GO:0072380): SGT2, YDJ1, MDY2, HSP104, GET4, YBR137W
AP-2 adaptor complex (GO:0030122): APS2, APM4, APL3, APL1, SLA2
endocytic vesicle (GO:0030139): YPT7, SYP1, YPT53, VPS21, LAA1, APL1

Collection: GO Cellular Component 2018
